# UAUUGCU

Organism: Homo sapiens
Source: miEAA, miRBase Seed family mature

microRNAs (1):
hsa-miR-137-3p
